Organism: Homo sapiens
Source: ChEA3 tissue library, circulatory
Content: genes co-expressed with the factor in samples of this tissue

Co-expressed genes (300):
DGKZ, RNPEPL1, ZNF768, GAS2L1, MEN1, FAAP100, CPSF1, ZNF524, ZNF512B, ZNF282, TPRN, WDR24, BAG6, ESS2, SSBP4, ANAPC2, COASY, RAB11FIP3, GORASP1, BAHD1, ZDHHC8, DBNDD1, RGS19, CHMP6, PTOV1,
NADK, UCKL1, HDAC7, MED16, SPINDOC, XAB2, PRKAR1B, CPTP, SAMD10, PAK4, ZNF775, TMEM259, GNB2, ZNF598, TOP3B, CCDC106, RBM38, NDOR1, PGAP6, DNM2, ZNF205, SH3GL1, MAP2K2, TEPSIN, GRK2,
DCAF15, SHARPIN, ZNF628, TAB1, GFER, MVB12A, TMEM102, STARD3, CLCN7, TRABD, SYMPK, ZFTRAF1, HDAC10, SHKBP1, MICALL1, INPP5E, SNRNP70, EPN1, TCF3, ZNF653, SYNGR2, ZNF581, AKAP8L, CCDC85B, ZNF76,
ZNF358, GPS1, XRCC1, KAT2A, MED15, CNOT3, NECTIN2, CDC34, TBKBP1, PRR14, GIT1, SLC9A5, TAFAZZIN, ATP6AP1, UBTD1, DNAAF5, MAPK12, RITA1, TSC2, RAC3, STRN4, PWWP2B, MLST8, CIZ1, ATXN7L3,
MED25, ELMO3, DAPK3, MARK4, INTS11, ARMC7, ARRDC1, ORAI1, ZFYVE19, MAP7D1, CSNK1G2, RBM42, DECR2, SCRIB, POLRMT, PPP6R1, NSMF, MTA1, RNF208, ZBTB45, MPND, PXN, REPIN1, CARM1, TRIM47,
CLPP, EDC4, SIN3B, ATG4B, BCAT2, FAM89B, MAP1S, FBXL19, GTF2H4, DHX34, SGTA, ZNF687, DNAJC4, PYCR2, VPS9D1, DEAF1, INPP5K, RNF166, HGS, BBC3, SPHK2, TBC1D13, FIZ1, MED24, ADAT3,
PPP1R37, MRPL38, UBALD1, MBOAT7, CLDN15, SNORC, TCEA2, ZMIZ2, DUS1L, INTS15, FZR1, MAPK11, RAB5C, MAP3K11, RELA, KIF1C, PPP1R35, SIPA1, RABL6, UBE2J2, PCGF2, ETNK2, SLX9, RPUSD1, CASKIN2,
ZNF428, PIGQ, LRSAM1, XKR8, PNPLA6, NELFB, GMIP, PEX14, TBC1D9B, GALE, CDIP1, EML3, LTB4R2, FHOD1, USP21, CTXN1, PPP1R12C, TAF6L, LRRC14, BCAR1, ZNHIT2, REXO1, TRIP10, ZNF446, KXD1,
CBARP, PPCDC, RAI1, MCRIP1, SMARCB1, BTBD2, NME3, SIRT6, KPTN, SPATC1L, TSC22D4, AK1, CC2D1A, POLR2E, CDH24, CSK, CDC37, PEX10, MCAT, RHPN1, EFNA3, FBXO10, CARD10, BORCS6, DPP7,
GPR137, TMEM86B, AGAP3, PIDD1, TBC1D22A, RGL2, TBCD, GET4, INTS1, TUSC2, GGA3, CSNK1D, SH2B1, PRXL2B, TMEM94, GSK3A, C1orf35, NAA80, NHSL3, ZC3H3, SLC12A9, RAB1B, ST6GALNAC4, GRAMD1A, SGSM3,
SLC45A3, CRIP2, SGSH, CLPTM1, COL18A1, GTF2F1, ZNF580, VPS37D, INO80E, ZNF837, TAF1C, ZNF865, BSG, FPGS, MINK1, KLF16, ZNF579, RNF31, NAT14, FRS3, TOLLIP, GPX1, RP4-583P15.15, C19orf47, SELENOO,
ZNF692, TBC1D25, ERF, E2F4, CTB-50L17.10, EFNA4, RUSC1, AP5Z1, ZNF142, FCSK, ABHD17A, MAP2K7, INF2, SPPL2B, POLL, NUDT14, SPNS1, PRKD2, TGFB1, GNAI2, CCDC97, OVCA2, VPS28, ATG2A, SNAPC4

Transcription factor: HSF1 (heat shock transcription factor 1)
